microRNA set: HEXA
Species: Homo sapiens
Database: miEAA, miRTarBase mature

microRNAs (55):
- hsa-miR-6513-5p
- hsa-miR-4700-5p
- hsa-miR-5588-3p
- hsa-miR-3913-5p
- hsa-miR-30c-1-3p
- hsa-miR-8089
- hsa-miR-3689c
- hsa-miR-6849-3p
- hsa-miR-6787-5p
- hsa-miR-149-3p
- hsa-miR-6779-5p
- hsa-miR-615-3p
- hsa-miR-6780a-5p
- hsa-miR-3606-5p
- hsa-miR-6825-5p
- hsa-miR-4746-3p
- hsa-miR-548s
- hsa-miR-5690
- hsa-miR-3926
- hsa-miR-4667-5p
- hsa-miR-4284
- hsa-miR-3150a-3p
- hsa-miR-3190-5p
- hsa-miR-663a
- hsa-miR-26b-5p
- hsa-miR-3122
- hsa-miR-30c-2-3p
- hsa-miR-887-5p
- hsa-miR-6799-5p
- hsa-miR-7106-5p
- hsa-miR-450a-1-3p
- hsa-miR-6763-5p
- hsa-miR-30b-3p
- hsa-miR-4433a-3p
- hsa-miR-3175
- hsa-miR-20b-3p
- hsa-miR-4683
- hsa-miR-939-5p
- hsa-miR-4768-3p
- hsa-miR-6720-3p
- hsa-miR-24-3p
- hsa-miR-1273h-5p
- hsa-miR-6888-5p
- hsa-miR-3689a-3p
- hsa-miR-2114-5p
- hsa-miR-1343-5p
- hsa-miR-1908-5p
- hsa-miR-4728-5p
- hsa-miR-6788-5p
- hsa-miR-6883-5p
- hsa-miR-6771-3p
- hsa-miR-665
- hsa-miR-3689b-3p
- hsa-miR-4767
- hsa-miR-6785-5p
